HAND2 (heart and neural crest derivatives expressed 2)
Homo sapiens, ChEA3 tissue library, adipose

Content: genes co-expressed with the factor in samples of this tissue

Co-expressed genes (300):
SHC3, PRKG1, TMEM98, ADAMTS7P4, TCEAL3, SAP30, NT5C1B, GCNT1, TGFBR3L, RCN1, CPNE7, HOXA11, SCN8A, CLEC11A, SPON2, SNAI2, TENT5B, MFGE8, ALDH1L2, ADAMTS2, TRNP1, CCDC74A, FBXW8, EMILIN1, SGMS2,
PTX3, SLC12A8, RAB40A, ALDH3B1, MELTF, SMCO3, ANO4, KCNS2, LAMA2, FTH1P8, PCDHGA11, PRKD1, SLC2A10, LPAR1, GNB4, U47924.6, NEXN, SPATC1L, SLC13A3, FN1, FSIP1, FGF14, NAV2, LAMB1, OLFML3,
PCDHGB5, ORAI3, PCDHGA12, DKK1, COL3A1, PDPN, PRKCA, ITPKA, PRR16, PHETA2, LAMC1, ISL2, RPL29P19, TTLL1, CDC42EP3, MEIS3, GPR63, MGAT2, B3GNT9, RPS6KA2, RCC1, ACBD3, PAPSS2, LINC02572, CREB3L1,
C1R, PABPC4, PTPN9, TOX, MORF4L2, IQUB, BEND6, CENPBD2P, WARS2, P4HA2, AC093724.2, CHSY3, NEFL, STC2, AHCY, COL7A1, SPOCK1, WFDC10B, SLC44A1, RAB23, NR2F1, RUNX2, CCBE1, HHIPL1, FBXL19,
COPS8, AMPD2, C15orf61, SORD, LAYN, GLIS3, FKBP7, CH17-13I23.3, GSR, SLC38A4, NUDT11, MARCHF10, PCOLCE, RPS2, TPST1, SCRN1, CENPN, VEPH1, MTHFD1L, WEE1, ROR2, RECK, CCDC74B, CDC42EP5, RP1-152L7.5,
ATP10D, DLG4, FTCD, IGF2BP2, FAP, FBLN1, PDIA5, FAM216A, ATP8B2, SIAH2, HSD17B6, SNAPC1, OSR2, HTR2A, CERCAM, KTI12, ATG101, DENND2B, MED27, PCDHGA7, SH3PXD2B, EVC, TWSG1, NOP14, GUCY2D,
CBS, NUP37, FMN2, COL5A1, IL36R, SLC25A1P5, TMED7-TICAM2, KLHL42, RP11-467J12.4, SERPINH1, QSOX1, NXN, PCDHGB4, TXNRD1, MINAR1, PDGFRA, HAGHL, MFAP2, ALPK2, SPTY2D1, GOLM2, ASAP3, PTK7, MAZ, COL6A1,
EPHB6, OSBPL3, RAB34, KCTD16, FAS, FAM86HP, FAM180A, OXCT2P1, SLC7A11, RCN3, IL20RB, ALDH1A3, LINC03124, SENP8, NBDY, SRPX, TMEM59L, SEMA5A, TCEAL4, FAM3C2P, PFKM, MTHFD2, AC027612.6, C8orf88, GPX8,
EEF2, RHOBTB2, DEPTOR, SLC9D1, BAG2, ZNF629, RPS19, EVC2, RP11-3B12.4, CTD-2331H12.8, HEXA, MMP14, DAB1, STAM, CERS6, UST, IFI27L2, DOK4, METRN, SMPDL3A, PRIM2, PLIN3, GNPNAT1, RPSA2, WASF1,
ZNF883, DNMBP, FKBP10, FOXL1, SUGCT, VTN, CAPN5, RAET1G, SORD2P, ZNRF2P2, SNX18, ADSL, FEZ1, SMIM14, H3-7, WIPI1, SEC24D, MARVELD1, GNB5, POPDC3, GALNT2, EIF2AK3, CPLANE2, BRD3OS, SCN9A,
ASPHD1, H2BP2, CRLF1, LBH, SHMT2, THY1, MRGPRF, TSPAN5, RP11-301M17.1, PPP1R3C, MGARP, TPM4, HECW1, NT5DC2, TMEM240, ULBP1, NPY2R, ZNF699, SVIL2P, DPP4, RPS10, MTCL1, TMEM263, IL1R1, ARSJ,
COL6A3, RIPOR3, CMKLR2, WDR81, MRGBP, FTH1P16, RP11-89K11.1, KRT18P34, CTHRC1, ZDHHC20, LRRC8E, RPL13AP7, DIRC1, FAM86C1P, NTNG2, RP11-824M15.3, NCS1, AARD, RAB11FIP5, MOCOS, RP3-337H4.6, SEC31A, CH17-478G19.2, BBC3, IQCH
